Organism: Homo sapiens
Source: HGNC gene groups
Further genes annotated only to more specific terms: 1658

Members (11):
- FLYWCH1
- ZC4H2
- NOAZFP
- ZC3HC1
- ZNF862
- ZPR1
- ZFPL1
- DNLZ
- APLF (aprataxin and PNKP like factor)
- TRIP4 (thyroid hormone receptor interactor 4)
- ZFC3H1

Gene group: Zinc fingers
A zinc finger is a small protein structural motif that is characterized by the coordination of one or more zinc ions in order to stabilize the fold. Originally coined to describe the finger-like appearance of a hypothesized structure from Xenopus laevis transcription factor IIIA, the zinc finger name has now come to encompass a wide variety of differing protein structures.   Proteins that contain zinc fingers ( zinc finger proteins ) are classified into several different structural families. Unlike many other clearly defined supersecondary structures such as Greek keys or beta hairpins, there are a number of unique types of zinc fingers, each with a unique three-dimensional architecture. A particular zinc finger protein's class is determined by this three-dimensional structure, but it can also be recognized based on the primary structure of the protein or the identity of the ligands coordinating the zinc ion. In spite of the large variety of these proteins, however, the vast majority typically function as interaction modules that bind DNA, RNA, proteins, or other small, useful molecules, and variations in structure serve primarily to alter the binding specificity of a particular protein.  Since their original discovery and the elucidation of their structure, these interaction modules have proven ubiquitous in the biological world. In addition, zinc fingers have become extremely useful in various therapeutic and research capacities. Engineering zinc fingers to have an affinity for a specific sequence is an area of active research, and zinc finger nucleases and zinc finger transcription factors are two of the most important applications of this to be realized to date. References: PMID:12527760.
Identifier: HGNC group 26
Child terms with annotated genes: Zinc fingers C2H2-type (ZNF) (784); Ring finger proteins (RNF) (310); Zinc fingers AN1-type (ZFAND) (8); Zinc fingers BED-type (ZBED) (12); THAP domain family (THAP) (12); Zinc fingers C2HC-type (21); Nuclear hormone receptors (NR) (49); Zinc fingers CCCH-type (ZC3H) (59); Zinc fingers CCHC-type (ZCCHC) (26); Zinc fingers DBF-type (ZDBF) (3); Zinc fingers DHHC-type (ZDHHC) (24); Zinc fingers FYVE-type (ZFYVE) (31); GATA zinc finger domain containing (GATAD) (15); Zinc fingers HIT-type (ZNHIT) (6); Zinc fingers matrin-type (ZMAT) (30); Zinc fingers MIZ-type (ZMIZ) (7); Zinc fingers MYM-type (ZMYM) (7); Zinc fingers MYND-type (ZMYND) (22); PHD finger proteins (PHF) (95); Zinc fingers RANBP2-type (ZRANB) (25); Zinc fingers SWIM-type (ZSWIM) (10); Zinc fingers ZZ-type (ZZZ) (19); Zinc fingers PARP-type (2); Zinc fingers CW-type (ZCW) (7); Zinc fingers GRF-type (ZGRF) (7); Zinc fingers CXXC-type (CXXC) (12); Zinc fingers 3CxxC-type (Z3CXXC) (8); LIM domain containing (73); Zinc fingers C2H2C-type (7); Zinc fingers PCLO-type (2); Zinc fingers TRAF-type (13); Zinc fingers A20-type (7); Zinc fingers U11-48K-like CHHC-type (4); Zinc fingers NFX1-type (3); Ubiquitin-binding zinc fingers (15)
